500 genes up-regulated by SARS-CoV-1 in Calu-3 cells from GSE148729 4h
Homo sapiens, Enrichr library COVID-19 Related Gene Sets 2021

Study: GSE148729
Set type: gene sets from coronavirus studies: infection signatures, host interactors and screen hits
Resource: https://maayanlab.cloud/covid19/

Genes (395):
A4GALT, ABCA1, ABCA3, ABCD1, ABHD2, ABTB2, ACVR1, ADAM19, ADAMTS15, ADGRF2P, AGO2, AGRN, AHDC1, AHNAK2, AKAP12, AMIGO2, ANGPTL4, ANKAR, ANKLE2, ANKRD1, ANKRD50, APBB1IP, ARHGEF12, ARHGEF18, ARK2C,
ASXL3, ATOSA, ATP13A3, ATP6V0A1, B3GNT5, BHLHE40, BHLHE41, BICRA, BMPR2, BRAF, BRWD1, C5, CACNG8, CAPN15, CAPRIN2, CASKIN2, CBL, CCDC92, CCN2, CCNG2, CCR1, CD274, CDH6, CDK14, CDK6,
CDKN1A, CDKN1B, CDON, CELSR3, CEP170, CEP170B, CHST3, COL18A1, COL22A1, COL6A1, COL7A1, CRAT, CSF2, CSGALNACT2, CTNND2, CYTH1, DDHD1, DHX37, DIO3, DIP2A, DIP2B, DIRAS2, DNAH10OS, DNMBP, DOCK5,
DSE, DST, DTWD2, DUS4L, EDN1, EGFR, EHBP1L1, ELF1, ELK3, ELK4, EMSY, EPHB2, ETS1, ETV6, EVI5, EYA4, FAM199X, FAM20B, FASN, FBXL19, FBXW2, FEM1B, FERMT1, FGD6, FLNB,
FN3K, FNDC3B, FRA10AC1, FRK, FRMD6, FSTL3, FURIN, FZD7, GAPVD1, GATA6, GFOD1, GJC1, GNA12, GOPC, GPC4, GPCPD1, GPR135, GPR161, GPRASP1, GRB10, GRK5, GSDMB, HECW2, HIF1AN, HIVEP1,
HIVEP2, HMGA2, HNRNPA3, HPS4, HSPG2, HUWE1, IER3, IFITM3, IFNAR2, IFT56, IGF1R, IGF2R, IL1B, IL6, INHBA, INSR, INTS1, IRAK2, IREB2, IRGQ, ITGA2, ITGAV, ITGB6, ITSN2, JAG1,
JUN, JUNB, KCNC4, KCNJ15, KCNQ3, KCTD1, KDM5B, KHNYN, KIAA1217, KIF13B, KIFC3, KLF6, KLF7, KLF8, KLHL28, KLHL29, KMT2C, KRAS, LBH, LCOR, LIF, LPAR5, LPP, LRAT, LRFN3,
LRP1, LTBP2, LTO1, MAFK, MAML1, MAP1B, MAP3K10, MAP3K2, MARCKS, MCL1, MCM3AP, MDM2, MED26, MFAP3, MGAT4A, MICAL2, MICU3, MIDN, MORC2, MRNIP, MRTFA, MTHFR, MTMR9, MTX3, MYADM,
MYSM1, NAA16, NAPSA, NAV1, NAV2, NBPF10, NCKAP5L, NEDD9, NES, NFAT5, NFATC2, NHS, NOTCH2, NR2C2, NUAK1, OGFRL1, ONECUT2, OSMR, OTUD4, PADI1, PALLD, PANK3, PAWR, PCDHGB5, PCED1B,
PCLO, PCNX3, PDGFB, PDIK1L, PDLIM4, PER1, PFKFB3, PGAP1, PHF13, PHLDB1, PIAS2, PIH1D2, PIK3CA, PLCB3, PLCXD2, PLEC, PLEKHA8, PLEKHG1, PMEPA1, POU5F2, PPP1R3B, PPP3CA, PRKAB2, PRRG4, PTBP3,
PTGER4, PTPN14, PTPRE, PURA, PURB, PWWP3B, QKI, RAI1, RAI14, RAPGEF6, RASA2, RASAL2, RASEF, RASSF10, RBAK, RBM43, RC3H1, RECQL5, REST, RGL1, RGMB, RHOB, RPAP1, RUNX1, RUSC2,
SACK1F, SACK1H, SACS, SAMD4A, SBF2, SCAI, SEC24B, SEMA7A, SERTAD4, SETX, SFPQ, SH3RF2, SIPA1L3, SKIL, SLC25A30, SLC25A37, SLC26A2, SLC41A1, SLC5A3, SLC60A2, SLC7A1, SMAD7, SMIM10, SNAPC3, SNX33,
SOCS3, SOS1, SOS2, SOX4, SOX9, SPACA6, SPG7, SPRING1, SSH1, STK24, STXBP5, SUFU, SUSD6, SVIL, SYDE2, TBC1D2B, TBC1D32, TBL1XR1, TBX18, TEAD1, TENT4B, TEP1, TET3, THBS1, TIAM2,
TLCD4, TLE4, TLR4, TMCC1, TMED7, TMEM184A, TMEM65, TNFAIP2, TNFAIP3, TNRC18, TRAM2, TRIB1, TRIM13, TRIO, TSC22D2, TSTD2, TTBK2, TTLL7, TUFT1, TULP4, TUT4, UBASH3B, UBR1, UBR4, UBXN7,
USF3, USP2, USP53, USP6NL, VANGL2, VASH2, VASN, VGLL3, VPS13A, VPS13D, WNT2B, WNT7A, XIAP, ZBTB20, ZBTB24, ZBTB3, ZBTB4, ZBTB45, ZBTB7A, ZC3H12C, ZC3H4, ZFP36L1, ZKSCAN8, ZMAT3, ZNF106,
ZNF197, ZNF222, ZNF248, ZNF316, ZNF449, ZNF460, ZNF462, ZNF516, ZNF566, ZNF585A, ZNF594, ZNF654, ZNF697, ZNF70, ZNF764, ZNF805, ZNF865, ZSCAN20, ZSCAN9, ZXDB
